MP_ABNORMAL_THYMUS_EPITHELIUM_MORPHOLOGY
Mus musculus, MSigDB 2026.2.Mm, Mammalian Phenotype Ontology

any structural anomaly of the supporting framework of the thymus

Exact source: MP:0009544

Members (12):
- Ltbr (lymphotoxin B receptor)
- Rag1 (recombination activating 1)
- Tnfsf11 (tumor necrosis factor (ligand) superfamily, member 11)
- Jak3 (Janus kinase 3)
- Foxn1 (forkhead box N1)
- Aire (autoimmune regulator)
- Rassf2 (Ras association (RalGDS/AF-6) domain family member 2)
- Rag2 (recombination activating gene 2)
- Tbata (thymus, brain and testes associated)
- Ets1 (Ets proto-oncogene 1, transcription factor)
- Lta (lymphotoxin A)
- Tnfrsf11a (tumor necrosis factor receptor superfamily, member 11a, NFKB activator)
